# Human immunodeficiency virus 1 Vpr (gene: vpr)

Organism: Homo sapiens
Source: Enrichr library Virus-Host PPI P-HIPSTer 2020
Set type: human proteins that interact, or are predicted to interact, with a virus or viral protein
Resource: http://phipster.org/

Genes (47):
FN1, STAT3, PKM, SUMO2, CUL3, H2AC11, VARS1, H2AC20, H2AC18, PLS3, CUL1, NPM1, H4C1, HSPA5, MSN, H2AC25, CTNNB1, IL2, HSPA8, STX1A, H2AC7, H2AJ, ESR1, BAG3, UBC,
H2AC4, EZR, H2AX, UNG, RAD23B, YWHAZ, EP300, UBD, H2AC12, SHROOM1, H2AC14, YWHAQ, STX1B, APP, H2AZ2, H2AC6, STAT1, YWHAE, P08107, B2M, DDB1, SUMO1
